# Hemopoietic Stem Cell (Hsc) (id:261)

Organism: Homo sapiens
Source: Enrichr library HuBMAP ASCT plus B augmented w RNAseq Coexpression
Set type: marker genes of a cell type
Resource: https://hubmapconsortium.github.io/ccf-asct-reporter/

Genes (104):
- ADCYAP1 (adenylate cyclase activating polypeptide 1)
- ADGRA1 (adhesion G protein-coupled receptor A1)
- AGT (angiotensinogen)
- AQP4 (aquaporin 4)
- ASXL3 (ASXL transcriptional regulator 3)
- ATP1A2 (ATPase Na+/K+ transporting subunit alpha 2)
- ATP2B2 (ATPase plasma membrane Ca2+ transporting 2)
- AVP (arginine vasopressin)
- BAALC (BAALC binder of MAP3K1 and KLF4)
- BEX1 (brain expressed X-linked 1)
- CA10 (carbonic anhydrase 10 (inactive))
- CACNA1C (calcium voltage-gated channel subunit alpha1 C)
- CADM2 (cell adhesion molecule 2)
- CD34 (CD34 molecule)
- CDO1 (cysteine dioxygenase type 1)
- CHRDL1 (chordin like 1)
- CNTFR (ciliary neurotrophic factor receptor)
- CNTN4 (contactin 4)
- CRHBP (corticotropin releasing hormone binding protein)
- CSRNP3 (cysteine and serine rich nuclear protein 3)
- CTNNA3 (catenin alpha 3)
- CTNND2 (catenin delta 2)
- CYYR1 (cysteine and tyrosine rich 1)
- DAB1 (DAB adaptor protein 1)
- DOK6 (docking protein 6)
- DUSP26 (dual specificity phosphatase 26)
- FAM107A (family with sequence similarity 107 member A)
- FAM13C (family with sequence similarity 13 member C)
- FREM1 (FRAS1 related extracellular matrix 1)
- FRZB (frizzled related protein)
- FXYD6 (FXYD domain containing ion transport regulator 6)
- GDF10 (growth differentiation factor 10)
- GRIA3 (glutamate ionotropic receptor AMPA type subunit 3)
- HLF (HLF transcription factor, PAR bZIP family member)
- HMGCLL1 (3-hydroxy-3-methylglutaryl-CoA lyase like 1)
- IQSEC3 (IQ motif and Sec7 domain ArfGEF 3)
- ITGA9 (integrin subunit alpha 9)
- KALRN (kalirin RhoGEF kinase)
- KCND3 (potassium voltage-gated channel subfamily D member 3)
- KCNIP1 (potassium voltage-gated channel interacting protein 1)
- KCNT2 (potassium sodium-activated channel subfamily T member 2)
- KIT (KIT proto-oncogene, receptor tyrosine kinase)
- LDB2 (LIM domain binding 2)
- LRRC4C (leucine rich repeat containing 4C)
- LY6H (lymphocyte antigen 6 family member H)
- MAOB (monoamine oxidase B)
- MAPK10 (mitogen-activated protein kinase 10)
- MAPK4 (mitogen-activated protein kinase 4)
- METTL24 (methyltransferase like 24)
- MICU3 (mitochondrial calcium uptake 3)
- MLLT3 (MLLT3 super elongation complex subunit)
- MPPED1 (metallophosphoesterase domain containing 1)
- NAP1L3 (nucleosome assembly protein 1 like 3)
- NKAIN2 (sodium/potassium transporting ATPase interacting 2)
- NPR3 (natriuretic peptide receptor 3)
- NRXN1 (neurexin 1)
- NTRK2 (neurotrophic receptor tyrosine kinase 2)
- OPCML (opioid binding protein/cell adhesion molecule like)
- PAK5 (p21 (RAC1) activated kinase 5)
- PBX1 (PBX homeobox 1)
- PCDH17 (protocadherin 17)
- PDE1A (phosphodiesterase 1A)
- PDZRN4 (PDZ domain containing ring finger 4)
- PEG3 (paternally expressed 3)
- PHYHIPL (phytanoyl-CoA 2-hydroxylase interacting protein like)
- PLPPR1 (phospholipid phosphatase related 1)
- PPARGC1A (PPARG coactivator 1 alpha)
- PPP1R1A (protein phosphatase 1 regulatory inhibitor subunit 1A)
- PREX2 (phosphatidylinositol-3,4,5-trisphosphate dependent Rac exchange factor 2)
- PROM1 (prominin 1)
- PTPN5 (protein tyrosine phosphatase non-receptor type 5)
- PTPRD (protein tyrosine phosphatase receptor type D)
- PTPRT (protein tyrosine phosphatase receptor type T)
- RAB3C (RAB3C, member RAS oncogene family)
- RAPGEF4 (Rap guanine nucleotide exchange factor 4)
- RCAN2 (regulator of calcineurin 2)
- RGN (regucalcin)
- RGS7BP (regulator of G protein signaling 7 binding protein)
- RNF150 (ring finger protein 150)
- RUNX1T1 (RUNX1 partner transcriptional co-repressor 1)
- SERP2 (stress associated endoplasmic reticulum protein family member 2)
- SGIP1 (SH3GL interacting endocytic adaptor 1)
- SHISA6 (shisa family member 6)
- SLC22A17 (solute carrier family 22 member 17)
- SLC4A4 (solute carrier family 4 member 4)
- SLC6A1 (solute carrier family 6 member 1)
- SLC8A3 (solute carrier family 8 member A3)
- SNAP25 (synaptosome associated protein 25)
- SORBS1 (sorbin and SH3 domain containing 1)
- SORBS2 (sorbin and SH3 domain containing 2)
- SPARCL1 (SPARC like 1)
- SPHKAP (SPHK1 interactor, AKAP domain containing)
- ST8SIA3 (ST8 alpha-N-acetyl-neuraminide alpha-2,8-sialyltransferase 3)
- STMN2 (stathmin 2)
- SULT1C4 (sulfotransferase family 1C member 4)
- TCEAL2 (transcription elongation factor A like 2)
- TCEAL5 (transcription elongation factor A like 5)
- TCEAL7 (transcription elongation factor A like 7)
- THSD7A (thrombospondin type 1 domain containing 7A)
- TMEM132C (transmembrane protein 132C)
- TMEM178A (transmembrane protein 178A)
- TRO (trophinin)
- TSPAN7 (tetraspanin 7)
- ZNF423 (zinc finger protein 423)
